Organism: Mus musculus
Source: ChIP-Atlas target genes
Method: ChIP-seq peaks within 1 kb of the transcription start site, averaged over public experiments; at most 1,000 genes are listed

Genes ranked by mean peak score (1000):
Zfp710, Stau2, Il1b, Cxcl5, Pak3, Trim29, Asmt, Gas1, Eif4ebp2, Sspn, Cmas, Cand2, Kif2b, Brk1, Tdpoz3, Clcn4, Unc45a, Gpr141, B3gat1, Jsrp1, Rpl37rt, Siglecl2, Tm7sf3, Ttc41, Vgll4,
En2, Relt, Bod1, Depdc1a, Eif2s3y, Tas2r134, Pgk1, Ankrd39, Gins4, Tmem59l, Fcer2a, H2bc6, Or8g2b, Ms4a20, Gm6812, Proca1, Tex30, Ikzf4, Ccdc110, Comtd1, Zcchc9, Mboat1, H2bc4, H2ac6, Exosc2,
Oasl1, Sik2, Dytn, Stbd1, Galm, Trim34a, Dcpp3, Ankrd66, Tmem229a, Zfp385a, Dennd1c, Tmem270, Olfm5, Lrrc74b, Sema3g, Nol6, Ostn, Snrpe, Fuca2, Ly6l, Top1mt, Ifna6, Trpm3, Ptgdr2, Mrpl39,
Meikin, Exd2, Ly6g6f, Gdf2, AU018091, Steap3, Zic4, Dusp13, Ifi44l, Bod1l, Dusp23, Cirbp, Nudt15, H2bc8, H2ac8, 2010003K11Rik, Lsm11, Ano2, Prss47, Nme8, Grik4, Zfp317, Irak2, Itprid1, Slc2a9,
Chd9, Rbm4b, Mgat5b, Rftn2, Apob, Gmip, Tshr, Trim65, Col23a1, Col6a2, Mical2, Ccdc81, Ccdc83, Mapk14, Faap20, Frmd4a, Vmn2r55, Mterf1a, Polr3gl, Ptpru, Cilk1, Trib3, Gse1, Mterf1b, Snx18,
Slc22a8, Stk32c, Rbm12, Cpne1, Snai1, Rhof, Rps29, Atp5mc2, Sh3glb1, Tmem267, Alox12b, Rapgef1, Ahcyl1, Gm13285, H3c2, Egr2, Ephb3, Gm13290, Gm13289, Lrat, S100a3, Npff, Stag1, H2-Eb2, Lsr,
Fam187b, Paip1, Wdr38, Bcl6b, Upk2, Pdzd9, Siglecg, Wnt10a, Rerg, Ntn5, Katnbl1, Rwdd3, Ninj2, Med23, Scnn1g, Sh3rf3, Gm13287, Vav2, Sorcs2, Coq2, Pafah2, Chct1, Ube2q1, Tmem191, Slc25a45,
Kcnh1, Agxt2, Krtap6-3, Tmem220, Cfap100, Dact3, Abca14, Stat6, H3c4, H3c11, Tgfb3, Bcl2l1, Haspin, Mill1, Ddx20, Aadat, Gm13288, Cfap97d1, Dcpp2, Celf2, Nsfl1c, Mlf2, Ccin, Gm13275, Inhba,
Lrp1, Ephb1, Hjurp, A730008H23Rik, Tsen54, Caskin2, Cimip2b, Slc39a13, Cdh19, Poc1a, Traf5, Cdc20b, Iscu, Casp2, Serpinb9, B9d1, Pde2a, Nudt17, Nedd4l, Mtnr1a, Map4k5, Atl1, Mrps14, Mas1, Tpm1,
Slc32a1, Fam178b, Lrig2, Abr, Thbs3, H3c10, Col1a1, Scai, Cab39, Med13, Psmc3, Tsfm, Slc36a1, Nrg1, Hoxa10, Wbp2, Afmid, Sp2, Mpp7, Sdc2, Fmnl3, Hook2, Ect2l, Krtap5-25, H3c15,
H3c14, Cnnm2, Pou2f2, Scgb1c1, Pxn, Fbxo7, Dffb, Gprc5b, H3c13, H2bc18, Dctpp1, Rac3, Ttc21b, Reps1, Vps18, Miso1, Slc43a2, Wrap53, Trp53, Meak7, Ints7, Dtl, C1rb, Zfta, Cacybp,
Arhgap32, Cdk9, Gng8, Uqcc2, Becn1, Wdr77, Atp5pb, Megf10, Ccdc124, Zfp40, Gm13272, Hoxc5, Olfml3, Trpm5, Dhx8, Paqr5, Tmem158, Ppm1j, Mafb, Myh14, Hsd17b14, Gtf2a1l, Fimp1, Dip2b, Timcc,
Tlcd1, Parl, Atg16l1, Mertk, Amz2, Pafah1b3, Taf15, Pcdhgc3, Irs1, Ptgfr, Ppdpf, Islr2, Tcf7l2, Mc5r, Tyr, Timm22, Cd164, Adra2a, Stk11, Zfp746, Rab32, Kcnip1, Lingo1, Cd200r4, Pou2f1,
Endov, Apbb2, Grb14, Mettl21a, Gbp3, Mical3, Nat8, Tmem134, Gdnf, Aip, Cpsf1, Bms1, Lyzl6, Bdh2, Gstm1, Grk5, Gm13279, Gm13278, Cstdc2, Cep104, Catip, Usp42, Cemip, Dusp1, C1ra,
Sulf2, Slitrk3, Cdk12, Ttll1, Tns1, Rufy4, Slc35e4, Alkbh7, Spata20, Cmklr1, Npr1, Psmd5, Cblc, Ankrd44, Apol8, Cpe, Mycn, Decr2, Snupn, Fut7, Fam90a1b, Apoo, Trmu, Bmp1, Wnt11,
Nr6a1, Gabpb2, Nat8f3, Rhox8, Rrp1, Atp5f1d, Rnf150, Nipsnap2, Ascl5, Rab27a, Cep85, Cyp46a1, A630001G21Rik, Ngdn, Katna1, Epc1, Tcf7l1, Mcm5, Tpgs1, Gtf2h2, Herc6, Scgb2b3, Rtca, Suds3, Zfp398,
Slc12a9, Ltb4r2, Tmpo, Ube2l6, Tmcc2, Steap1, Rsad1, Atp6v0d1, Tmem242, Socs3, Ndufa6, Spart, Rad51d, Get1, Ehd2, Pink1, Prickle4, Frs3, Glipr1l3, Tedc1, Dmtn, Dtx4, Ntrk1, Errfi1, Phax,
Lig4, Aldh7a1, Vps36, Tinf2, Rrp9, Parp3, Apoa2, Megf8, Nceh1, Tnfaip3, Gli2, Rbm17, Lpin3, Ovca2, Grcc10, Rbm15b, Ppp2cb, Dtx3l, Nyx, M6pr, Unc13c, Mycl, Lrrk1, Rai1, Phldb2,
Dand5, Plk2, Stim1, Gm3667, Dsel, Pts, Cacna1s, Abt1, Asb2, Sfi1, Flt3l, Csf2rb2, Rtn4rl1, Csnk1d, Adora2b, Gm11100, C1qtnf1, Trappc3, Selenom, Dagla, Gm10406, Tcp11, Or14j1, Trio, Wnt9a,
Ddx24, Wnt7a, Tnfrsf21, Synm, Synj2, N4bp2l2, Cutc, Cox15, Prcp, Ddias, Cyren, Pdgfra, Snx33, Ccny, Xtbd1, Fam171a1, Utp6, Copg1, Rprm, Zc3h14, Sbk2, Mmp14, Gm5544, Ptpre, Kazald1,
Idh1, Gstm6, Hsd3b7, Denr, Ugt1a7c, Psmd6, Polr3e, Spta1, Hic1, L3mbtl3, Smim44, Slc35b1, Stag2, Esr2, Dnajc22, 2610042L04Rik, Pparg, Dlk2, Pkn3, Gnptab, Mark4, Zcwpw2, Rev1, Fbl, Azi2,
Ercc6l2, Wnt5b, Plin3, Ntrk2, Gosr1, Mettl25b, Isg20l2, Nfkb2, Runx1t1, Mxi1, Mrps33, Cul5, Zfp637, Pcdhgb5, Nrxn2, Peak1, Lrrc45, Hmg20a, Cenpx, Pigc, 4930558K02Rik, Smc3, Mnd1, Abcb8, Nppc,
Matn2, Adra2b, Minpp1, Fam131b, Rfc2, Rc3h1, Nit2, T2, Prss51, Plp1, Rps3a1, Letmd1, Vps37d, Tctn3, Entpd1, Itga9, Mgst3, Cdh23, Cdc42ep2, Parm1, Trim46, Slc25a38, Krtcap2, Nfkbil1, Atp6v1g2,
R3hcc1, Gli1, Trim69, Crbn, Tent5b, Fgf15, Rhoc, Pip5k1c, Gpsm2, Ifnz, Syt17, Rilp, Plekhb1, Nr1i2, Inka1, Nemp1, Med4, Prss23, Eif3f, Dop1a, Vta1, Gm13276, Atxn3, Asl, St6gal1,
Adprhl1, Sfr1, Ints14, Antxr1, Fcor, Limk2, Cdk17, Setd2, Neu2, Pex7, Mrpl17, Csrp1, Olfm1, Ttpal, Tmem95, Midn, Dennd10, Cpeb1, Cdk6, Tmem14a, Paqr8, Trex1, Timeless, Otos, Mafa,
Amigo3, Mrgpre, Mogs, Cep164, Camk2d, Acaa1b, Trappc5, Zfp54, Zfp341, Hmg20b, Myo7a, Dyrk3, Dpy19l4, Ahcyl2, Taf1c, Pcid2, Cul4a, AI413582, Zfp882, Acvr2a, Mrpl33, Ltbp1, Tnnt3, Sufu, D630045J12Rik,
Actr1a, Znrf1, Gm13286, Gm13277, Klhdc9, Fis1, Bdnf, Zfp219, Sh3pxd2a, Flvcr2, Eps8, Mfhas1, Prss32, Gprasp2, Cd276, Als2, Samd9l, Nob1, Myo1d, Gorasp2, Faf2, Vegfa, Plec, Nckipsd, Tesk1,
Mrps26, Cyp11a1, Asb16, Fra10ac1, Lhfpl7, Hs1bp3, Clu, Ush1g, Otop2, Grn, Pop5, BC004004, Zbtb45, Rbm39, Or13d1, Fbxo40, Naa38, Cyb5d1, Adrm1, Slx1b, Rnf215, Bola2, Frg1, Gnpda1, B4galnt1,
Tonsl, Sirt7, Cdk5rap3, Foxs1, Aloxe3, Rflnb, Pmpcb, Efnb1, Muc1, Ube2ql1, Psg16, Hoxc10, Cfap299, Myo1h, Erlin2, Cdc73, Carm1, Lrrc24, Fitm2, C030006K11Rik, Psmc6, Lrrc3c, Lgr6, Farp1, Stmp1,
P2rx5, Sema3f, Gdf5, Lsmem1, 2310009B15Rik, Rpl18a, Ift46, Ccdc71l, Alyref2, Crebzf, Mettl16, Lgi4, Lacc1, Cdh24, Ccdc122, Dpysl3, Ttll6, Slc35b2, Dock5, Rnf181, Or10p22, Azin1, Zfp113, Sat1, Rspo2,
Rnf43, Ramp1, Mrpl44, Lgals3bp, Pex3, Deptor, Adat2, Usp2, Tpd52l2, Rhou, Slc6a4, Arl8b, Abcc5, Haus7, Eps15l1, Card6, Spry1, Pim1, Hcrtr1, Dux, Arhgef17, Adra1d, Adam5, Rrs1, H3c3,
Ankrd2, Cr1l, Tcaf2, Rpl11, Pcdhga7, Trpv2, Tgfb1i1, Rapgef3, Mrpl11, Kmt2b, Rhoq, Rad54l2, Col1a2, Kctd11, Ppard, Ipo9, Fermt3, Rcan2, Psmc4, Hlcs, Rrbp1, Pak1, Lsm4, Ppox, Ciao3,
Setmar, Dcp1a, Diaph1, Or10p21, Dtwd2, Tnfaip8l2, Phlpp1, Mrpl34, Hoxb5, Abhd8, Piezo1, Nop14, Htra2, Grk4, Eml1, Slc2a4, Bend3, Tent5d, Met, Erbb3, Chmp1b2, Vps35l, Sh3kbp1, Sema6b, Kmt2a,
Pcnt, Dnlz, Syt8, Spty2d1, Mylip, Apba1, Sik1, Ccna2, Fem1a, Ap5s1, 1600014C10Rik, Tmprss9, Tex14, Dennd4b, Atmin, Snapin, Rps7, Prpf38b, Plxna1, Macroh2a2, Cnnm4, Ssna1, LOC114841036, Kifc2, Galt,
Fkbp2, Calhm5, Anapc2, Astl, Pgam5, Mrpl30, Mitd1, Gfi1b, Adpgk, Slc30a1, Rhog, Ltbp2, Fmo4, Fgf7, Exosc8, Alg5, Traf3, Stox1, Socs1, Heca, Bptf, Tigd2, Spns1, Psmd11, Dnmbp,
Cep135, Tgfb2, Sys1, Cntnap5b, Tprkb, Rin1, Nat8f1, Dusp10, Dhcr7, Dgcr6, 1700056E22Rik, Slc16a11, Msrb2, Cntfr, Zfp282, Upf3a, Tafa2, Nog, Lrrc8c, Ccbe1, Tmem268, Btbd9, Amh, Ark2n, Ergic2,
Zfp638, Parp11, Nphp3, Mro, Mmp17, Ciart, Glt6d2, Ski, Ripor3, Pik3r6, Ghr, Chka, Gypa, Chrm5, Mvd, Lhfp, Erdr1x, Rex1bd, Myo9b, Haus8, Smarca5, Rpl36, Pepf, Armcx1, Rasd1,
Gatb, Scart1, Ppt2, Slc6a8, Scpep1, Nectin1, Efnb2, Zbtb39, Gtf3c3, Gria3, Rnd3, Ndufaf6, Itga3, Fbxo32, Carmil1, Bcl9l, Sesn3, Sema5b, Irf9, Msantd1, Aipl1, Rab3ip, Pld2, Mapkapk5, Atf3,
Abca2, Smc5, Scarb2, Pcdhb16, Ing5, Eapp, Chd1l, Ccdc91, App, Prtg, Mgat1, Sack1d, Fads1, Enc1, Apol7a, Ago2, Rcc1, Pds5b, Zyx, Vipr1, Slc26a6, Lyzl4, Grk2, Ddit4, Hectd2,
Gad1, Dipk1a, Ankle1, Amacr, Zfp65, Prss57, Mettl27, Col5a1, Atad2b, Zfp821, Trip10, Slc38a7, Rdm1, Phf24, Pex10, Gpr108, Gm13283, Cfap46, Actr1b, Vkorc1, Txlnb, Snai2, Rabif, Hbq1b, Ammecr1l

Factor: Wapl (WAPL cohesin release factor)
